Phenotype: Elevated circulating tetradecenoylcarnitine concentration
Species: Homo sapiens
Database: Human Phenotype Ontology gene annotations
Description: The concentration of tetradecenoylcarnitine (C14:1) in the blood circulation is above the upper limit of normal.
Identifier: HP:6000476
Parent terms: is a Elevated circulating tetradecanoylcarnitine concentration

Genes with this phenotype in their diseases (1):
- TANGO2 (transport and golgi organization 2 homolog): recurrent metabolic encephalomyopathic crises-rhabdomyolysis-cardiac arrhythmia-intellectual disability syndrome (OMIM:616878, 5/6)
